Organism: Homo sapiens
Source: Harmonizome dataset GO Biological Process Annotations 2025
Set type: biological process
Association: gene-biological process associations from curated gene annotations
Measurement: association by literature curation

Genes (7):
PPP1R9B, HMGB1, TBX21, CRACR2A, STAT4, TMEM98, LEF1

Set: T-helper 1 cell differentiation
The process in which a relatively unspecialized T cell acquires the specialized features of a T-helper 1 (Th1) cell. A Th1 cell is a CD4-positive, alpha-beta T cell that has the phenotype T-bet-positive and produces interferon-gamma. (Gene Ontology, GO_0045063)
Link: http://amigo.geneontology.org/amigo/term/GO:0045063
